# oxidative stress resistance: decreased (cadmium dichloride)

Organism: Saccharomyces cerevisiae S288C
Source: Saccharomyces Genome Database phenotype annotations

Genes whose perturbation gives this phenotype (4):
- ECM38 (gamma-glutamyltransferase): null, classical genetics PMID:18557947
- GLR1 (glutathione-disulfide reductase GLR1): null, classical genetics PMID:18557947
- YAP1 (DNA-binding transcription factor YAP1): null, classical genetics PMID:18557947
- YCF1 (ATP-binding cassette glutathione S-conjugate transporter YCF1): null, classical genetics PMID:18557947

Parent terms: is a oxidative stress resistance: decreased
